# CW2 LARGE INTESTINE

Organism: Homo sapiens
Source: Enrichr library Cancer Cell Line Encyclopedia
Set type: genes highly expressed in a cancer cell line relative to other lines
Resource: https://portals.broadinstitute.org/ccle/home

Genes (181):
ABCB1, ACADS, ADH1C, ADH6, AGR3, AMN, ANKRD40CL, ANKS4B, ANXA13, ARSL, ASCL2, ATOH7, BCL2L14, C11orf21, C19orf73, C6orf15, C9orf152, CALML4, CASP5, CCDC134, CCDC61, CCNO, CD177, CDH17, CDHR1,
CDHR5, CDX1, CDX2, CEL, CES3, CHRM1, CHST13, CHST4, CLDN2, CLRN3, CNTD1, CXCL11, CXCL3, CYP2J2, CYP4X1, DCAKD, DEGS2, DMBT1, DNAH6, DPEP1, EFHC2, EPHB1, EPS8L3, ERICH5, FABP1,
FAM131B, FAM151A, FAM201A, FAM3B, FCAMR, FCGBP, FUT2, GGT6, GIPC2, GLS2, GLYCTK, GPA33, GPD1, GPR15LG, GPR3, GPR35, GPR63, GUCY2C, H19, HAAO, HEPH, HNF4A, HTR1D, IFNL2, IGFL2,
ILDR1, ISX, ITLN1, KCNJ8, KCNV1, KLK1, KMT2E-AS1, LCN15, LINC00324, LOC100127891, LOC100130894, LOC100131354, LOC100189589, LOC100289255, LOC100506125, LOC100506591, LOC100506816, LOC100507511, LOC389043, LOC400643, LRATD1, LRP4, LRRC19, LRRC66, LRRC75A,
LY6G6D, MGC14436, MIR4453HG, MOGAT2, MT1G, MT1M, MT3, MTA2, MUC13, MUC3A, MYO1A, NAA80, NAT2, NAT8, NOP9, NR1I2, NUDT16L2P, NXF3, NYNRIN, ODAM, OLFM4, OSBP, OSR1, OVGP1, OVOL1,
PAK6-AS1, PDZD8, PGBDF, PHF7, PHGR1, PLA2G2A, PLA2G3, PNLIPRP2, PPBP, PPP1R1B, PTPRO, RAB40C, RASL11A, RBP2, REG1A, REG1B, REG3A, REG4, SACK1B, SBSPON, SEMA4G, SEMG1, SH3GL2, SLC23A1, SLC25A48,
SLC26A3, SLC44A4, SLC5A1, SLC67A2, SLC6A20, SLC7A8, SMOC2, SMPDL3B, SMTNL2, SNAI3, SNORC, SOWAHA, SPATA18, SPATA8, SPINK4, SPMIP6, ST7-AS1, STOX1, SULT2A1, SUPT4H1, THRA, TIMP4, TMEM270, TRABD2A, TSPAN32,
TTPA, TUBAL3, USH1C, ZG16, ZNF169, ZNF837
